IKZF4 (IKAROS family zinc finger 4)
Homo sapiens, DoRothEA, low-confidence levels D and E

Confidence scale: A (highest, curated) to E (lowest, predicted from motifs or co-expression)

Confidence E, negative mode of regulation (136):
RYR3, NRIP3, DCP1A, ANKRD52, TMEM94, MGRN1, ARHGEF17, RERE, TSTD2, TUB, DNAH10OS, FAM168A, NOL4L, ZKSCAN8, NACC2, BCL9, NLGN2, PHF2, CDADC1, HECTD4, AGO1, ATN1, CHD8, NEU3, R3HDM1,
C4B, MCM3AP, RNF146, BAHCC1, STAT5B, ZNF324, ARHGEF11, KLHL15, PIP4K2B, CSRNP2, RBBP6, KAT6A, SF1, ASXL1, DDX23, BRD3, DVL3, RABGAP1, OSMR, CIAO1, AGO3, REV3L, DDX19A, SEMA4C, MAT2A,
BRPF3, ZNF641, ZC3H7B, ZBTB40, ANKFY1, DIP2C, TNPO2, IDS, RAD54L2, CTDSP2, MAML1, ANKRD42, DNAJC27, LARP4, COQ8A, RCOR3, CNTNAP1, PHF12, ICE1, ERVK3-1, HIPK3, COG1, RPRD1B, SETD1B, BLTP3A,
WDR19, MSANTD4, CRTC3, IQCE, MAPKBP1, THBS1, ZNF592, CLCN6, SSH1, ANKRD11, SLC41A1, MDN1, CCDC92, PFKM, SAXO6, MTR, GPATCH2L, DNAH10, SNRNP200, POM121, PRPF8, ADAR, HERC2, MDC1, TAF1,
NOAZFP, KCTD10, MECP2, ZNF70, MAP3K14, ABL1, NR2C2, PRRC2A, BSN, SMARCC2, SIK3, PCNX1, PHLPP2, PHLDB1, ZNF142, TFDP2, TRIM44, NCOR2, PI4KA, BACE1, CLCF1, MACF1, RFX5, SACS, KCTD2,
GPR75, WDR35, PHF21A, IFT38, CUL1, EIF4ENIF1, ZCCHC24, MAPK9, CRTC1, ZDBF2, PRDM11
